Organism: Homo sapiens
Source: Harmonizome dataset WikiPathways Pathways 2024
Set type: pathway
Association: protein-pathway associations from curated pathways
Measurement: association by literature curation

Genes (13):
- LTA4H (leukotriene A4 hydrolase)
- DECR1 (2,4-dienoyl-CoA reductase 1)
- DPEP2 (dipeptidase 2)
- CYP4F3 (cytochrome P450 family 4 subfamily F member 3)
- PTGR1 (prostaglandin reductase 1)
- ABCC1 (ATP binding cassette subfamily C member 1 (ABCC1 blood group))
- DECR2 (2,4-dienoyl-CoA reductase 2)
- ALOX5AP (arachidonate 5-lipoxygenase activating protein)
- GGT5 (gamma-glutamyltransferase 5)
- LTC4S (leukotriene C4 synthase)
- GGT1 (gamma-glutamyltransferase 1)
- ALOX5 (arachidonate 5-lipoxygenase)
- DPEP1 (dipeptidase 1)

Gene list: Leukotriene metabolic pathway
Link: https://www.wikipathways.org/pathways/WP5171.html
